Disease: dentin dysplasia type IC
Species: Caenorhabditis elegans
Database: Alliance of Genome Resources disease annotations
Description: A dentin dysplasia characterized by tooth crowns that are normal in morphology, form, and color and roots that are short, blunt, and malformed, resulting in severe tooth hypermobility starting in late childhood followed by spontaneous tooth loss around 20 years of age, that has material basis in heterozygous mutation in the SSUH2 gene on chromosome 3p25.
Identifier: DOID:0070706
Synonyms: DENTIN DYSPLASIA, TYPE IC
Parent terms: is a autosomal dominant disease; is a dentin dysplasia
Evidence codes: IEA electronic annotation

Associated genes (1):
- ssu-2 (Suppressor of Stomatin mutant Uncoordination): implicated via orthology, IEA based on SSUH2 (Hsa)
